# PMC6938958 F8

Organism: Homo sapiens
Source: Enrichr library PFOCR Pathways 2023
Set type: genes read from a pathway figure of a published paper
Resource: https://pfocr.wikipathways.org/

Genes (37):
BLM, CDKN1B, E2F4, E2F5, ELF1, H2AC23, H2AC6, H2BC12, H2BC23, H2BC24, H2BC27, H2BC5, H2BC9, HERC5, IFIT5, IRF9, ISG15, JAK2, MACROH2A1, MAX, MNT, MYC, PPL, PSMA4, PSMA5,
PSMB2, PSMB8, PSMB9, RAD51, RAD51B, RIGI, SOCS1, STAT1, STAT2, TF, TRF, TYK2

Study: PMC6938958
